Set: Abnormality of B cell number (HP:0010975)
Species: Homo sapiens
Database: Enrichr library Human Phenotype Ontology
Set type: genes associated with a phenotype
Resource: http://www.human-phenotype-ontology.org/

Genes (9):
ADA, CASP10, DCLRE1C, GFI1, ICOS, IGHM, NBN, RAG1, RAG2
